Organism: Homo sapiens
Source: Alliance of Genome Resources disease annotations
Evidence codes: IAGP association of genotype and phenotype

Associated genes (1):
- FKBP14 (FKBP prolyl isomerase 14): implicated, IAGP

Disease: Ehlers-Danlos syndrome kyphoscoliotic type 2
An Ehlers-Danlos syndrome that is characterized by severe muscle hypotonia at birth, progressive scoliosis, joint hypermobility, hyperelastic skin, myopathy, sensorineural hearing impairment, and normal pyridinoline excretion in urine and that has material basis in homozygous or compound heterozygous mutation in the FKBP14 gene on chromosome 7p15.
Identifier: DOID:0080735
Synonyms: EDSKMH; EDSKSCL2; Ehlers-Danlos syndrome with progressive kyphoscoliosis, myopathy, and hearing loss
Parent terms: is a autosomal recessive disease; is a muscular disease; is a Ehlers-Danlos syndrome; is a Hearing Loss; is a Kyphoscoliosis
